Organism: Drosophila melanogaster
Source: Alliance of Genome Resources curated wild-type expression (part 1 of 2)

Genes expressed here (337):
- Pak: (oogenesis, immunohistochemistry) PMID:17383630
- Cyp18a1: (oogenesis stage S13, RNA in situ) PMID:23545328; (adult stage, RNA in situ) PMID:23545328; 5 more
- crb (crumbs): (oogenesis, immunohistochemistry) PMID:28306104; (oogenesis stage S1, immunohistochemistry) PMID:19962374; 1 more
- Actn: (oogenesis stage S13A, immunohistochemistry) PMID:17008069; (oogenesis stage S13, immunohistochemistry) PMID:17008069; 10 more
- ab: (oogenesis, immunohistochemistry) PMID:19350016
- H15: (oogenesis stage S9, in situ reporter) PMID:27593379; (oogenesis stage S8, in situ reporter) PMID:27593379; 1 more
- lin-52: (oogenesis, RNA in situ) PMID:22178095
- usp: (adult stage, protein function) PMID:2120114; (adult stage, transcript expression) PMID:2120114; 4 more
- geminin: (oogenesis stage S2, immunohistochemistry) PMID:18321983; (oogenesis stage S3, immunohistochemistry) PMID:18321983; 4 more
- hts: (oogenesis stage S5, immunohistochemistry) PMID:8913030; (oogenesis stage S13B, immunohistochemistry) PMID:8913030; 22 more
- mam: (oogenesis stage S10, RNA in situ) PMID:8919747; (adult stage, RNA in situ) PMID:8919747; 2 more
- alphaTub84B: (adult stage, in situ reporter) PMID:22445511
- Prip (prip): (oogenesis stage S14, RNA in situ) PMID:15056610; (adult stage, RNA in situ) PMID:15056610
- apt: (oogenesis stage S3, RNA in situ) PMID:10021333; (adult stage, immunohistochemistry) PMID:10021333; 8 more
- Vha68-1: (adult stage, immunohistochemistry) PMID:27412523; (oogenesis, immunohistochemistry) PMID:27412523
- Ras64B: (oogenesis, in situ reporter) PMID:8404533; (adult stage, in situ reporter) PMID:8404533
- trem (trade embargo): (oogenesis, immunohistochemistry) PMID:21383963
- Khc (Kinesin heavy chain): (oogenesis, protein expression) PMID:7922338; (adult stage, protein expression) PMID:7922338
- wbl: (adult stage, northern) PMID:9420336; (oogenesis stage S9, northern) PMID:9420336; 2 more
- Ilp8: (adult stage, in situ reporter) PMID:32849266; (adult stage, immunohistochemistry) PMID:32849266; 2 more
- 18w: (oogenesis stage S10A, RNA in situ) PMID:16607637; (oogenesis stage S13, RNA in situ) PMID:16607637; 14 more
- asl: (oogenesis stage S7, immunohistochemistry) PMID:25142462; (oogenesis stage S6, immunohistochemistry) PMID:25142462; 1 more
- slmb: (oogenesis stage S13A, in situ reporter) PMID:15857915; (oogenesis stage S12B, in situ reporter) PMID:15857915; 13 more
- CG10527: (adult stage, immunohistochemistry) PMID:20833126
- Eip75B: (oogenesis stage S8, transcript expression) PMID:16211082; (oogenesis stage S7, transcript expression) PMID:16211082; 5 more
- dup: (oogenesis stage S10B, immunohistochemistry) PMID:16141238
- cic: (oogenesis stage S2, in situ reporter) PMID:35881788; (oogenesis stage S13, in situ reporter) PMID:35881788; 21 more
- Cbl: (oogenesis, RNA in situ) PMID:16844358
- Cp36: (oogenesis stage S13D, RNA in situ); (oogenesis stage S13A, RNA in situ); 11 more
- RpL10Aa: (oogenesis stage S2, immunohistochemistry) PMID:21726559; (oogenesis stage S12A, immunohistochemistry) PMID:21726559; 16 more
- Tlk (Tousled-like kinase): (oogenesis, immunohistochemistry) PMID:26510500; (adult stage, immunohistochemistry) PMID:26510500
- l(2)gl: (adult stage, immunohistochemistry) PMID:24991805; (adult stage, immunohistochemistry) PMID:15056617; 2 more
- egl: (oogenesis stage S7, immunohistochemistry) PMID:27017624; (oogenesis stage S10, immunohistochemistry) PMID:27017624; 7 more
- Akr1B: (oogenesis, in situ reporter); (adult stage, in situ reporter)
- ovo: (oogenesis stage S10, RNA in situ) PMID:1712294; (adult stage, RNA in situ) PMID:1712294
- aPKC (atypical protein kinase C): (oogenesis stage S2, immunohistochemistry) PMID:19962374; (oogenesis, immunohistochemistry) PMID:20434988
- porin: (oogenesis, immunohistochemistry) PMID:18686020
- janA: (oogenesis, in situ reporter) PMID:7700229; (adult stage, in situ reporter) PMID:7700229
- ct: (oogenesis stage S10A, immunohistochemistry) PMID:8330519; (oogenesis stage S8, immunohistochemistry) PMID:8330519; 26 more
- Nrg: (oogenesis, protein expression) PMID:9348534; (adult stage, in situ reporter); 2 more
- shi: (oogenesis stage S12, RNA in situ) PMID:23545328; (oogenesis stage S11, RNA in situ) PMID:23545328; 1 more
- sog (short gastrulation): (oogenesis stage S9, immunohistochemistry) PMID:20017203
- Orc1: (oogenesis stage S7, immunohistochemistry) PMID:10228158; (oogenesis stage S10A, immunohistochemistry) PMID:10228158; 5 more
- mfas: (oogenesis stage S9, RNA in situ) PMID:15056610; (oogenesis stage S10, RNA in situ) PMID:15056610; 1 more
- Sec61alpha: (oogenesis, in situ reporter) PMID:17327273; (adult stage, in situ reporter) PMID:17327273
- neb: (oogenesis, northern) PMID:9396743; (adult stage, northern) PMID:9396743
- sdt: (oogenesis stage S1, immunohistochemistry) PMID:19962374
- Fak: (oogenesis, protein expression) PMID:10611323; (adult stage, protein expression) PMID:10611323
- HDAC1: (oogenesis, immunohistochemistry) PMID:10485845
- alpha4GT1: (oogenesis stage S7, immunohistochemistry) PMID:19252929; (oogenesis stage S13A, immunohistochemistry) PMID:19252929; 17 more
- Pabp2: (adult stage, immunohistochemistry) PMID:10481015; (oogenesis, immunohistochemistry) PMID:10481015
- RanBPM: (oogenesis, immunohistochemistry) PMID:18762575
- peb: (oogenesis stage S9, immunohistochemistry) PMID:22331351; (adult stage, immunohistochemistry) PMID:22331351; 1 more
- yps: (oogenesis stage S6, immunohistochemistry) PMID:10662770; (oogenesis stage S5, immunohistochemistry) PMID:10662770; 21 more
- Mucin-D: (oogenesis, immunohistochemistry) PMID:10633855
- Tm1: (adult stage, RNA in situ) PMID:7958428; (oogenesis stage S12, RNA in situ) PMID:7958428; 7 more
- mirr: (oogenesis stage S9, RNA in situ) PMID:11180850; (oogenesis stage S10, in situ reporter) PMID:8500182; 14 more
- Vha16-1: (adult stage, immunohistochemistry) PMID:27412523; (oogenesis, immunohistochemistry) PMID:27412523
- mew: (oogenesis, immunohistochemistry) PMID:19035354
- Capr: (oogenesis, immunohistochemistry) PMID:22493746; (adult stage, immunohistochemistry) PMID:22493746
- Cad99C: (oogenesis stage S2, immunohistochemistry) PMID:16507588; (oogenesis stage S13, immunohistochemistry) PMID:16507588; 42 more
- Lip3: (oogenesis stage S10, northern) PMID:9566193
- lili: (oogenesis, in situ reporter) PMID:26512105
- tai: (adult stage, immunohistochemistry) PMID:12810594
- Hsp60C: (oogenesis stage S11, RNA in situ) PMID:18386820; (oogenesis stage S7, RNA in situ) PMID:18386820; 14 more
- larp: (oogenesis, in situ reporter); (adult stage, in situ reporter)
- Ada3: (adult stage, RNA in situ) PMID:17967867
- kibra (kibra): (oogenesis stage S9, immunohistochemistry) PMID:20159599; (oogenesis stage S10, immunohistochemistry) PMID:20159599; 1 more
- EcR: (oogenesis, western) PMID:10757764; (adult stage, immunohistochemistry) PMID:21507325; 1 more
- hry: (oogenesis, in situ reporter) PMID:28305477; (adult stage, in situ reporter) PMID:28305477
- jar: (oogenesis stage S9, immunohistochemistry) PMID:12134162; (oogenesis stage S10, immunohistochemistry) PMID:12134162
- clu: (adult stage, in situ reporter); (oogenesis, in situ reporter)
- br: (adult stage, immunohistochemistry) PMID:26732176; (oogenesis, in situ reporter) PMID:15013797; 7 more
- Col4a1: (adult stage, in situ reporter); (oogenesis, in situ reporter); 3 more
- insc: (adult stage, in situ reporter) PMID:8626022; (oogenesis, in situ reporter) PMID:8626022
- awd: (oogenesis, in situ reporter) PMID:8393813
- atl: (oogenesis stage S10, immunohistochemistry) PMID:17030474
- nrv2: (oogenesis, in situ reporter); (adult stage, in situ reporter)
- Pka-R1: (adult stage, immunohistochemistry) PMID:14993189; (oogenesis, immunohistochemistry) PMID:14993189
- Prp3: (adult stage, immunohistochemistry) PMID:12442900
- cora (coracle): (oogenesis stage S8, immunohistochemistry) PMID:26952981; (oogenesis stage S7, immunohistochemistry) PMID:26952981; 6 more
- disco: (oogenesis stage S14, in situ reporter) PMID:2517254; (oogenesis stage S12B, in situ reporter) PMID:2517254; 11 more
- betaTub60D: (adult stage, RNA in situ) PMID:2492243; (oogenesis, RNA in situ) PMID:2492243
- dbe: (oogenesis stage S14B, RNA in situ) PMID:11359931; (adult stage, RNA in situ) PMID:11359931
- Vm26Aa: (adult stage, northern) PMID:3132408; (adult stage, in situ reporter) PMID:23545328; 8 more
- hang: (oogenesis stage S1, in situ reporter) PMID:12324946; (oogenesis stage S12, in situ reporter) PMID:12324946; 22 more
- dpp: (oogenesis stage S8, RNA in situ) PMID:23448685; (adult stage, RNA in situ) PMID:23448685
- His2Av: (oogenesis stage S1, immunohistochemistry) PMID:22024169; (oogenesis stage S2, immunohistochemistry) PMID:22024169; 3 more
- Akt: (oogenesis stage S9, immunohistochemistry) PMID:15712201
- Oamb: (oogenesis stage S14, in situ reporter) PMID:34260376; (oogenesis stage S14, in situ reporter) PMID:26473732; 7 more
- bbg: (oogenesis stage S9, in situ reporter) PMID:23173089; (oogenesis stage S10, in situ reporter) PMID:23173089
- par-1: (adult stage, RNA in situ) PMID:10830165; (oogenesis, RNA in situ) PMID:10830165; 4 more
- fus: (oogenesis, RNA in situ) PMID:11133153; (adult stage, RNA in situ) PMID:11133153
- Crag: (oogenesis, immunohistochemistry) PMID:18331716
- fng: (adult stage, RNA in situ) PMID:11034906; (oogenesis stage S5, RNA in situ) PMID:11034906; 1 more
- sad: (oogenesis stage S6, immunohistochemistry) PMID:27310920; (oogenesis stage S1, immunohistochemistry) PMID:27310920; 5 more
- capu: (oogenesis stage S10B, northern) PMID:7590229; (oogenesis stage S5, northern) PMID:7590229; 8 more
- Grasp65 (Grasp65): (oogenesis stage S10A, immunohistochemistry) PMID:18267086; (oogenesis stage S9, immunohistochemistry) PMID:18267086; 1 more
- Myo61F: (oogenesis, western) PMID:7589814
- Psn: (oogenesis, immunohistochemistry) PMID:10349633
- Fkbp12: (oogenesis stage S8, immunohistochemistry) PMID:20448642
- lark: (oogenesis, immunohistochemistry) PMID:10570470; (adult stage, immunohistochemistry) PMID:10570470
- Prat: (oogenesis stage S3, immunohistochemistry) PMID:15611171; (oogenesis stage S4, immunohistochemistry) PMID:15611171; 4 more
- SuUR: (oogenesis, immunohistochemistry) PMID:19596903
- Slc45-1: (adult stage, immunohistochemistry) PMID:21586609
- Nup205: (oogenesis, in situ reporter) PMID:9215645; (adult stage, in situ reporter) PMID:9215645
- sov: (oogenesis, in situ reporter) PMID:31558581
- InR: (adult stage, immunohistochemistry) PMID:29372799; (oogenesis, immunohistochemistry) PMID:29372799
- Ns3: (oogenesis stage S8, immunohistochemistry) PMID:23436180; (adult stage, immunohistochemistry) PMID:23436180
- Cf2: (adult stage, transcript expression) PMID:2120114; (adult stage, protein function) PMID:2120114; 2 more
- nonA: (oogenesis, in situ reporter) PMID:25294943; (adult stage, protein expression) PMID:2495915; 1 more
- GM130: (oogenesis stage S8, immunohistochemistry) PMID:23369713; (adult stage, immunohistochemistry) PMID:23369713; 1 more
- Imp: (oogenesis, in situ reporter) PMID:19948890; (oogenesis, immunohistochemistry) PMID:17030623
- Hel25E: (adult stage, immunohistochemistry) PMID:9215899; (oogenesis, immunohistochemistry) PMID:9215899
- Pxd: (oogenesis stage S13, RNA in situ) PMID:15979004; (oogenesis stage S12B, RNA in situ) PMID:15979004; 10 more
- Socs16D: (oogenesis stage S6, in situ reporter) PMID:23583584
- sca: (oogenesis stage S6, in situ reporter); (adult stage, in situ reporter)
- spo: (oogenesis stage S14, RNA in situ) PMID:16188237
- Cp7Fb: (oogenesis stage S10B, RNA in situ); (oogenesis stage S12C, RNA in situ); 6 more
- per: (oogenesis stage S9, immunohistochemistry) PMID:19223210; (oogenesis stage S7, immunohistochemistry) PMID:19223210; 8 more
- Fas2: (oogenesis stage S5, immunohistochemistry) PMID:26952981; (oogenesis stage S8, immunohistochemistry) PMID:26952981; 11 more
- rho: (adult stage, immunohistochemistry) PMID:8500182; (oogenesis, immunohistochemistry) PMID:8500182; 1 more
- Cp18: (adult stage, RNA in situ); (oogenesis stage S14, RNA in situ); 4 more
- Ced-12: (oogenesis stage S10, immunohistochemistry) PMID:18163987
- loj (logjam): (oogenesis stage S9, immunohistochemistry) PMID:17131401; (adult stage, immunohistochemistry) PMID:17131401; 6 more
- p24-1: (oogenesis stage S10, RNA in situ) PMID:17131401; (oogenesis stage S7, RNA in situ) PMID:17131401; 3 more
- sno: (adult stage, immunohistochemistry) PMID:9171377; (oogenesis, immunohistochemistry) PMID:9171377
- CoRest: (adult stage, immunohistochemistry) PMID:22331351; (oogenesis, immunohistochemistry) PMID:22331351
- Egfr: (oogenesis, northern) PMID:2443332; (adult stage, RNA in situ) PMID:1674921
- LpR1: (oogenesis stage S14, RNA in situ) PMID:21347279
- Mgstl: (adult stage, in situ reporter) PMID:12324946; (oogenesis, in situ reporter) PMID:12324946
- mir-310: (oogenesis, in situ reporter) PMID:26801178; (adult stage, in situ reporter) PMID:26801178
- gd: (oogenesis stage S11, northern) PMID:9618496; (oogenesis stage S13C, northern) PMID:9618496; 10 more
- Clp: (oogenesis, immunohistochemistry) PMID:9512528; (adult stage, immunohistochemistry) PMID:9512528
- ari-1: (adult stage, northern) PMID:10880484; (oogenesis, northern) PMID:10880484
- p120ctn (p120 catenin): (oogenesis, immunohistochemistry) PMID:12551951
- Pc: (oogenesis stage S13D, immunohistochemistry) PMID:8095152; (oogenesis stage S12C, immunohistochemistry) PMID:8095152; 11 more
- Caf1-55: (oogenesis, immunohistochemistry) PMID:22241697
- retn: (adult stage, immunohistochemistry) PMID:10477301
- Nup107: (oogenesis, in situ reporter) PMID:25808493
- PH4alphaEFB: (adult stage, RNA in situ) PMID:23369713; (oogenesis stage S7, RNA in situ) PMID:23369713; 1 more
- lilli: (adult stage, in situ reporter) PMID:26473732; (oogenesis stage S14, in situ reporter) PMID:26473732
- La: (oogenesis stage S6, northern) PMID:8035794; (oogenesis stage S5, northern) PMID:8035794; 7 more
- tsr: (oogenesis stage S10, immunohistochemistry) PMID:21205790; (oogenesis stage S9, immunohistochemistry) PMID:21205790
- par-6: (oogenesis stage S2, immunohistochemistry) PMID:19962374
- Inx2: (oogenesis, immunohistochemistry) PMID:27412523; (adult stage, immunohistochemistry) PMID:27412523
- tkv: (oogenesis stage S10, RNA in situ) PMID:18077592
- Hrb98DE: (oogenesis, in situ reporter); (oogenesis, in situ reporter) PMID:25294943; 1 more
- trbl: (oogenesis stage S8, immunohistochemistry) PMID:23305818; (oogenesis stage S6, immunohistochemistry) PMID:23305818; 8 more
- kek1: (adult stage, in situ reporter) PMID:8812109; (oogenesis, in situ reporter) PMID:8812109
- psidin: (oogenesis stage S9, RNA in situ) PMID:21406550
- MED6: (adult stage, immunohistochemistry) PMID:11438678
- Hem: (adult stage, northern) PMID:7643388; (oogenesis stage S10, northern) PMID:7643388
- cindr: (oogenesis, immunohistochemistry) PMID:20451383
- Cp16: (oogenesis stage S14, RNA in situ); (oogenesis stage S13, RNA in situ); 1 more
- Su(var)3-3: (oogenesis, immunohistochemistry) PMID:21482791
- CHOp24 (CHOp24): (oogenesis stage S8, RNA in situ) PMID:17131401; (adult stage, RNA in situ) PMID:17131401; 3 more
- Bx42: (oogenesis, immunohistochemistry) PMID:2495915; (adult stage, immunohistochemistry) PMID:2495915
- ck: (oogenesis stage S7, immunohistochemistry) PMID:19270738; (oogenesis stage S7, immunohistochemistry) PMID:25236597; 18 more
- Acf: (adult stage, RNA in situ) PMID:26851213; (oogenesis, immunohistochemistry) PMID:26851213; 2 more
- fry: (oogenesis stage S8, immunohistochemistry) PMID:22413091; (adult stage, immunohistochemistry) PMID:22413091; 2 more
- Galphas: (oogenesis, immunohistochemistry) PMID:1782864; (adult stage, immunohistochemistry) PMID:1782864
- puc (puckered): (oogenesis stage S10, in situ reporter); (adult stage, in situ reporter)
- Hmu: (adult stage, protein function) PMID:8662683; (oogenesis, northern) PMID:8662683; 4 more
- scra: (oogenesis stage S3, immunohistochemistry) PMID:19850028; (oogenesis stage S1, immunohistochemistry) PMID:19850028; 2 more
- dec: (oogenesis stage S10B, protein expression) PMID:2120155; (oogenesis stage S10A, protein expression) PMID:2120155; 1 more
- Act5C: (adult stage, in situ reporter) PMID:18245854
- Pym (Partner of Y14 and Mago): (adult stage, immunohistochemistry) PMID:24967911
- RecQ4: (oogenesis stage S1, in situ reporter) PMID:18755177; (oogenesis stage S12A, in situ reporter) PMID:18755177; 21 more
- Pdi: (adult stage, in situ reporter); (adult stage, in situ reporter) PMID:17327273; 2 more
- tim: (adult stage, in situ reporter) PMID:10842219; (adult stage, immunohistochemistry) PMID:14667147

Structure: follicle cell
One of the somatic epithelial cells that is either associated with the germline cyst to form an egg chamber or connecting the egg chambers (Jevitt et al., 2020). Some of these cells, particularly main body follicle cells, can form ring canals to connect to one another (Airoldi et al., 2011).
Identifier: FBbt:00004904
Parent terms: is a somatic cell of ovariole; is a adult epithelial cell; part of egg chamber
Child terms with annotated genes: border follicle cell (108); centripetal follicle cell (54); polar follicle cell (41); stretch follicle cell (21); stalk follicle cell (16); main body follicle cell (62)
